Transcription factor: ESRRG (estrogen related receptor gamma)
Species: Homo sapiens
Database: ChEA3 tissue library, brain
Content: genes co-expressed with the factor in samples of this tissue

Co-expressed genes (300):
FGF14, FRY, CLASP2, SGIP1, PRKACB, RUFY3, ACSL6, RTN4, NRXN1, DNM3, PLCXD3, GRIA4, RABGAP1L, MICU3, SERINC1, SLC7A14, KIF5C, GABRG2, KIF3A, PREPL, DCLK1, ANK2, SCN2A, CACNB4, FRRS1L,
CPEB3, NEGR1, ADAM22, MYO5A, EIF4A2, CADM2, ATP6V1A, RAB3C, ATP8A2, LONRF2, ATP6V1B2, CLCN4, NSF, PSD3, ATP9A, SCN1A, REPS2, SNAP91, CLVS2, EPS15, NAP1L2, HCN1, ZYG11B, KCNA2, TRIM2,
RORA, CDS2, TMOD2, ANK3, SYT4, SORL1, ARFGEF3, GABRB2, NCOA7, CAMSAP2, NAPB, GABRA1, FAM169A, SCN8A, UBR3, CNTN1, ARHGEF9, YWHAG, DNAJC6, KRT222, STXBP5L, GPRASP1, AKAP11, TTLL7, PPP2R2B,
RGS7BP, CPEB4, KCND2, OXR1, SLC4A10, PTPN4, BRAF, ABCA5, NMNAT2, SYT11, STXBP5, NBEA, ITPR1, KIDINS220, DYNC1I1, GRIA3, LSAMP, PPM1A, TMX4, NAP1L3, GRIA2, HSPA12A, SPTAN1, GLS, DIRAS2,
DLG2, GRAMD1B, HERC1, ATP2B2, SLC24A2, RALGAPA1, KCNA1, RAB6A, MTMR7, RGS7, UNC13C, MAP2, MATR3, RTN1, DOCK3, CHL1, KLC1, AP3B2, MYCBP2, SNAP25, RBFOX1, C11orf87, GPR158, CNTN5, SV2B,
KIF1B, INPP5F, NELL1, DISP2, SYT1, PDE4DIP, SCN3A, SLC9A6, PGM2L1, FAM135B, RP3-403A15.5, PLCB1, ENO2, EFR3A, GPM6A, IPCEF1, SEZ6L, RIMS1, MAPT, RUNDC3B, AKAP6, ST8SIA3, ATP2B3, MBNL2, GRIK2,
PJA2, LMBRD2, NTRK3, VSTM2A, MYT1L, ADGRB3, KPNA5, OPCML, NDRG4, GRIN2A, ZNF365, PEX5L, MAPRE2, PRKCE, ARHGAP20, KCNV1, ATP2B1, NCAM1, MOAP1, UNC80, ARHGAP26, RTN3, SPTBN1, NF1, ARHGEF12,
NECAP1, FAXC, PPFIA2, FRMPD4, KIAA0513, TRHDE, GAD2, LRFN5, GRM5, ATP6V0A1, AAK1, CDKL5, CACNA2D1, SAMD12, WDFY3, VWC2, NR1D2, CALN1, SPTBN2, NIPAL3, NALCN, CSRNP3, KCNB1, INPP4A, XK,
DGKE, NALF1, PPM1K, UNC13A, BEND6, HECW1, STEAP2, HLF, OPTN, PRUNE2, DOC2B, FUT9, ALS2, DLGAP1, DGKI, RAPGEF2, KCNMA1, MFSD6, BTBD8, PRKAR1A, GUCY1A2, NR3C2, PPP3CA, DYNC1H1, SYT13,
TRMT9B, BMPR2, TRIM23, KCNH1, CREG2, ATP8A1, AJAP1, PCLO, TSPYL1, GRM1, LRRTM2, GUCY1B1, SUSD4, PPM1H, LYST, FBXW7, PPP1R12B, CALM1, NTM, PPP3CB, DOP1A, APBA1, HECW2, HECTD4, SLC16A7,
ST8SIA5, PPP3R1, SPTB, UHMK1, DNAJB14, RAB11FIP4, HIVEP2, WDR47, KIF21A, ADCY1, OTUD7A, MADD, ZNF25, SVOP, GABRB3, KALRN, NFAT5, ELMOD1, DOK6, ZDHHC17, ATXN1, FTO, SLC25A27, PURA, VSNL1,
SLC24A3, NAPG, GPR155, RAPGEF5, CNKSR2, PCDH9, SLC8A1, MAPK10, PTPRT, CPE, CHIC1, RP11-252A24.8, PTPRD, ARHGAP21, ASTN1, SPHKAP, RAB6B, PIK3R1, RB1CC1, KCNC2, SLC12A5, RIMS2, SORBS1, MAP2K4, SMARCA2
